Organism: Homo sapiens
Source: Enrichr library Jensen DISEASES
Set type: genes associated with a disease
Resource: http://diseases.jensenlab.org/

Genes (21):
MYBPH, MBP, IL2, AURKA, HLA-DRB5, LINC00994, CD8A, AMHR2, NECTIN4, MFSD6, MPG, DPT, CD4, SLAMF1, H1-5, H1-1, PPP1R14C, RIGI, CD79A, CD46, CCL16

Set: Measles
